Organism: Gallus gallus
Source: Gene Ontology annotations
Aspect: cellular component
Evidence codes: IEA electronic annotation

Genes annotated directly (1):
- CLPX (caseinolytic mitochondrial matrix peptidase chaperone subunit): part of, IEA

GO term: endopeptidase Clp complex
A protein complex comprised of members of the ClpX, ClpC, ClpD, ClpP or ClpR protein families. ClpPs are the proteolytic subunit of active complexes, and ClpA and ClpX form the regulatory subunits. Enzymatically active and inactive complexes can form.
Identifier: GO:0009368
Parent terms: is a catalytic complex
Child terms with annotated genes: mitochondrial endopeptidase Clp complex (1)
